Relations of Homo sapiens N6AMT1 in curated interaction databases, through Pathway Commons

N6AMT1 interacts with HNF4A (BIND) [PMID 14988562]; HSPA5 (IntAct/BioGRID) [PMID 26496610]; PRKN (BioGRID) [PMID 35256949]; RNASEH2A (IntAct/BioGRID) [PMID 26496610]; TRMT112 (IntAct) [PMID 18539146, 25851604, 34948388].
N6AMT1 is affected by S-adenosyl-L-methionine zwitterion (IntAct) [PMID 14681455, 31061526, 34948388].
N6AMT1 is in a complex with TRMT112 (IntAct) [PMID 14681455, 31061526, 34948388].